# adenylate cyclase inhibiting G protein-coupled glutamate receptor activity

Organism: Drosophila melanogaster
Source: Gene Ontology annotations
Aspect: molecular function
Evidence codes: IBA biological aspect of ancestor

Combining with glutamate and transmitting the signal across the membrane by activating the alpha-subunit of an associated heterotrimeric G-protein complex to inhibit downstream adenylate cyclase activity.

Genes annotated directly (1):
- boss (bride of sevenless): enables, IBA

Further genes annotated to more specific terms (1):
mGluR

Identifier: GO:0001640
Synonyms: adenylyl cyclase inhibiting metabotropic glutamate receptor activity
Parent terms: is a G protein-coupled glutamate receptor activity
Child terms with annotated genes: group II metabotropic glutamate receptor activity (1)
